GO term: positive regulation of TORC1 signaling
Species: Candida dubliniensis CD36
Database: Gene Ontology annotations
Description: Any process that activates or increases the frequency, rate or extent of TORC1 signaling.
Identifier: GO:1904263
Synonyms: positive regulation of TORC1 signal transduction; up regulation of TORC1 signal transduction; up regulation of TORC1 signaling; up-regulation of TORC1 signal transduction; up-regulation of TORC1 signaling; upregulation of TORC1 signal transduction
Parent terms: is a positive regulation of TOR signaling; is a regulation of TORC1 signaling
Regulates: positively regulates TORC1 signaling
Aspect: biological process
Evidence codes: IEA electronic annotation

Genes annotated directly (1):
- RHB1 (putative GTPase): acts upstream of or within, IEA
